transcription by RNA polymerase I
Candida parapsilosis CDC317, Gene Ontology annotations

The synthesis of RNA from a DNA template by RNA polymerase I (RNAP I), originating at an RNAP I promoter.

Identifier: GO:0006360
Synonyms: transcription from Pol I promoter; transcription from RNA polymerase I promoter
Parent terms: is a DNA-templated transcription
Child terms with annotated genes: transcription initiation at RNA polymerase I promoter (4)
Aspect: biological process
Evidence codes: IEA electronic annotation

Genes annotated directly (3):
- CPAR2_101930 (uncharacterized protein): acts upstream of or within, IEA
- CPAR2_205190 (uncharacterized protein): acts upstream of or within, IEA
- RPA34 (DNA-directed RNA polymerase I subunit): acts upstream of or within, IEA

Further genes annotated to more specific terms (4):
CPAR2_212200, CPAR2_800660, RRN11, TBP1
